unsaturated fatty acid biosynthetic process
Escherichia coli K-12, Gene Ontology annotations

The chemical reactions and pathways resulting in the formation of an unsaturated fatty acid, any fatty acid containing one or more double bonds between carbon atoms.

Identifier: GO:0006636
Synonyms: unsaturated fatty acid anabolism; unsaturated fatty acid biosynthesis; unsaturated fatty acid formation; unsaturated fatty acid synthesis
Parent terms: is a fatty acid biosynthetic process; is a unsaturated fatty acid metabolic process
Aspect: biological process
Evidence codes: EXP inferred from experiment; IEA electronic annotation

Genes annotated directly (2):
- fabA (beta-hydroxyacyl-acyl carrier protein dehydratase/isomerase): involved in, IEA
- gnsB (protein GnsB): acts upstream of or within, EXP PMID:11544213
